Organism: Homo sapiens
Source: ChEA3 tissue library, osteoblast
Content: genes co-expressed with the factor in samples of this tissue

Co-expressed genes (300):
NF1, UBN2, TTBK2, MIA3, DOP1A, TRAPPC11, MON2, ZNF615, ZNF224, BRD10, MPDZ, RALGAPB, PSEN1, SOS1, BPTF, INPP4A, FNBP4, ZKSCAN1, MED23, RNF103, ZNF12, GTF2I, NSD3, RCOR3, TJP1,
RNPC3, GOLM2, HECTD4, RBM33, BCLAF3, ZNF354C, UBXN7, ZNF248, FOXJ3, SP1, DCAF17, PRKAR1A, WDR11, MYSM1, ATP11B, UBE4A, ZNF655, SCAF8, PPM1A, KRIT1, SCAF11, TP53INP1, CCDC146, ETAA1, TAF1,
CMTR2, ZNF436, NKTR, DDX17, ZNF510, RALGAPA1, UBR2, ZC3H11A, BRAF, SF3B1, GPBP1L1, PEX1, FEM1B, TTC14, LCA5, ARHGEF12, ZBTB1, BBX, PIAS1, NAPEPLD, RP11-632K20.7, FBXO3, TMEM106B, MKLN1, LONP2,
YTHDC2, VWA8, PEAK1, BTAF1, TUT4, EXOC6B, KIAA0232, ZNF181, NFAT5, FAM13B, LRRC37A16P, SLC38A2, ZNF75D, XRN1, PLEKHM3, CPNE3, ARID4B, PFN1P2, ZFC3H1, ZNF418, ZNF84, RNF139, DCAF8, FRS2, FBN1,
ZBTB40, ATXN7, ZMAT3, GON4L, SNRK, JMY, NIPBL, SERAC1, OFD1, KMT2E, ULK2, ADD3, WNK1, RP11-295P9.13, FCHSD2, ZNF441, SEL1L, UBR4, CAPN7, VPS13B, TRIM4, CARF, RAB30, OGA, IFT80,
ZNF33A, PAXBP1, AGO4, GAB1, TMCC1, THOC2, ATOSA, ZNF800, NAALADL2, EPS15, PHKB, TP53BP1, HYCC2, ZNF17, NCOA2, PAN3, NBR1, RRAGB, WDR26, MTMR3, PUM1, ZNF234, MRPS31P5, SESTD1, FAM8A1,
TEAD1, ZRANB1, ZNF776, AASDH, ASH1L, FGF14, CPD, C6orf89, USP34, LPGAT1, ITSN2, TRAM1, OR2C3, VPS13A, PIKFYVE, GLS, CMTM4, CATSPERE, SPIN3, DSTYK, ZXDB, ZNF621, CCNT2, FBXL17, SPTAN1,
KIDINS220, SH3YL1, FBXW2, HECTD1, TMEM248, NCOA1, KMT2C, FKTN, WDFY3, ZNF134, MARCHF6, ZNF529, YTHDF3, BMS1P4, AF011889.5, ANKIB1, ZNF81, CLCC1, ZNF160, RBM26, LATS1, ZFP28, SETD2, NOTCH2, POLI,
PGAP1, BLTP1, WDR27, EPM2AIP1, GPATCH2L, ZBTB11, ZFYVE9, NHLRC2, REV1, COG3, ZYG11B, ZFP90, SPG11, SETX, ZDHHC17, ZNF10, RBM5, ZNF112, RAB11FIP1P1, ZNF623, CPLANE1, RGL4, CGGBP1, AFTPH, TNKS,
DCAF10, ZNF91, SAXO6, CLIP4, ZNF514, BMPR2, UBXN4, SOS2, DCAF5, SMG1, MAN1A2, ZNF638, UVSSA, MBTPS1, ARB2A, RUFY3, ZNF329, ZNF852, CLDN18, N4BP2L2, VPS36, MED13, JMJD1C, POMT1, SNX13,
TASOR, ATF7IP, DMXL1, VPS13D, TARBP1, BMS1P1, ELK4, AKAP11, PRPF39, TNKS2, SPTBN1, EIF4G3, SPAST, ZNF671, ZFP3, ARNT, VPS50, MORC3, CIPC, SUDS3, RNF19A, TOR1AIP1, DMTF1, SAV1, SCYL3,
ZNF304, TEP1, BICRAL, NBPF12, SRSF11, TBC1D5, ATG2B, TBC1D12, SGMS2, CTSO, HEG1, CYP2U1, SENP6, INO80D, LMBR1, DNAJB14, TMEM184C, GABPA, SON, SS18, TAOK1, WDR35, ADAMTS10, PHC3, SNX14

Transcription factor: ZKSCAN8 (zinc finger with KRAB and SCAN domains 8)
